# TENALISIB

Organism: Homo sapiens
Source: DGIdb

Targets (5):
- PIK3CA (phosphatidylinositol-4,5-bisphosphate 3-kinase catalytic subunit alpha): inhibitor; GuideToPharmacology
- PIK3CD (phosphatidylinositol-4,5-bisphosphate 3-kinase catalytic subunit delta): inhibitor; ChEMBL, GuideToPharmacology, TTD
- JAK2 (Janus kinase 2): JAX-CKB
- PIK3CB (phosphatidylinositol-4,5-bisphosphate 3-kinase catalytic subunit beta): inhibitor; GuideToPharmacology
- PIK3CG (phosphatidylinositol-4,5-bisphosphate 3-kinase catalytic subunit gamma): inhibitor; ChEMBL, GuideToPharmacology
